Gene list: response to endoplasmic reticulum stress (GO:0034976)
Species: Danio rerio
Database: FishEnrichr library GO Biological Process 2018
Set type: genes annotated to a Gene Ontology biological process

Genes (20):
- p4hb (prolyl 4-hydroxylase, beta polypeptide)
- amfra (autocrine motility factor receptor a)
- cdipt (CDP-diacylglycerol--inositol 3-phosphatidyltransferase (phosphatidylinositol synthase))
- pdia4 (protein disulfide isomerase family A, member 4)
- pdia3 (protein disulfide isomerase family A, member 3)
- tmem117 (transmembrane protein 117)
- creb3l2 (cAMP responsive element binding protein 3 like 2)
- bag6l (BCL2 associated athanogene 6, like)
- tp63 (tumor protein p63)
- ppp1r15a (protein phosphatase 1, regulatory subunit 15A)
- bbc3 (BCL2 binding component 3)
- tmco1 (transmembrane and coiled-coil domains 1)
- pdia2 (protein disulfide isomerase family A, member 2)
- zgc:136472 (zgc:136472)
- ddit3 (DNA damage inducible transcript 3)
- pdia7 (protein disulfide isomerase family A, member 7)
- ppp1r15b (protein phosphatase 1, regulatory subunit 15B)
- mbtps2 (membrane-bound transcription factor peptidase, site 2)
- pdia8 (protein disulfide isomerase family A, member 8)
- tmem259 (transmembrane protein 259)
